UBE3A
Homo sapiens, miEAA, NPInter mature

microRNAs (8):
- hsa-miR-3163
- hsa-miR-4282
- hsa-miR-4297
- hsa-miR-4307
- hsa-miR-513a-3p
- hsa-miR-516a-3p
- hsa-miR-516b-3p
- hsa-miR-590-3p
